Organism: Canis lupus familiaris
Source: Gene Ontology annotations
Aspect: cellular component
Evidence codes: IBA biological aspect of ancestor; IEA electronic annotation

Genes annotated directly (1):
- SYNPO (synaptopodin): is active in, IBA | located in, IEA

GO term: spine apparatus
A specialization of the endomembrane system found in some classes of dendritic spines consisting of two or more closely apposed lamellae with interspersed electron dense material. The endomembrane component is continuous with the smooth endoplasmic reticulum.
Identifier: GO:0097444
Parent terms: is a membrane-bounded organelle; part of endomembrane system; part of dendritic spine
